# negative regulation of sprouting angiogenesis

Organism: Homo sapiens
Source: Harmonizome dataset GO Biological Process Annotations 2025
Set type: biological process
Association: gene-biological process associations from curated gene annotations
Measurement: association by literature curation

Any process that stops, prevents or reduces the frequency, rate or extent of sprouting angiogenesis. (Gene Ontology, GO_1903671)

Genes (12):
ADAMTS9, ALOX5, CREB3L1, E2F2, EPN1, EPN2, KLF2, PIK3CB, SEMA6A, SYNJ2BP, THBS1, ZNF354C

Link: http://amigo.geneontology.org/amigo/term/GO:1903671
